Organism: Homo sapiens
Source: KEA3, PhosD.All library
Content: substrates predicted by PhosD

Predicted substrates (121):
H2AX, MPHOSPH8, ZFPM2, H2AC20, ZHX2, GPSM2, CTR9, KDM6B, H2BC21, PHF20, MTA2, DNAJC13, KPNA3, H2AC11, TXN, NASP, GATAD2A, CAND1, GRB2, ATR, FOXP1, UHRF1, BARD1, ATM, CHD4,
MNAT1, PPP2R1B, NOC2L, PPP2R5A, DPF2, H2AZ1, RNF2, MKRN3, DAXX, PSMD2, ZNF827, PRDM2, PRDX1, H2BC26, BCL11A, SUZ12, SMARCA5, IPO4, GATAD2B, PPP2R5B, CDKN2A, KAT7, COP1, EEF1G, SIX3,
GPRASP1, CENPA, ASH1L, H3-4, PPP2R5E, NCOR1, SMARCA1, CHD3, ABL1, ZDHHC17, TERF1, ZNF135, TRIM55, SP1, BAZ1B, COPS2, KDM1A, TAF15, CTCFL, H3C13, RCHY1, GADD45G, KAT6A, MACROH2A1, HIC1,
ZMYND11, CHD7, DCAF1, ZEB2, H2AC4, DNMT1, LRRK2, ZRANB1, TRIM37, SH3GLB1, H3C1, PPP1R13L, PPP2R5C, H2BC3, MDM4, SNAI1, HNF1B, ZHX3, RAG1, HTT, LRSAM1, SMARCD1, H4C16, EHMT2, ZHX1,
DLG1, MPP1, GADD45A, TRIM46, PPP2R1A, PRKDC, GLIS2, EZH2, RCOR1, ZNF33B, BCL11B, KDM6A, EHMT1, PRDM6, PPP2R5D, PRDX2, ATXN7, NFKB2, CENPB, PRDX4, MTA1

Kinase: PBK (PDZ binding kinase)
